Gene set: HS819T
Species: Homo sapiens
Database: Harmonizome dataset CCLE Cell Line Gene Expression Profiles
Description: disease: chondrosarcoma (Cell Line Ontology, CLO_0004135)
Set type: cell line
Association: gene-cell line associations by differential expression of gene across cell lines
Measurement: gene expression by microarray

High expression (375):
ADCY4 MASP1 SLC14A1 ADAMTSL1 COMP ARSB ITGBL1 SGTB HAS1 LTBP2 PODNL1 CERCAM HSPB7 FGF7 SEMA7A ADAMTS2 MXRA8 ATP10A KRTAP1-1 CD248 FBN1 SSC5D NEK7 ITGA11 SAMD3
SEC31A TBCK CCDC80 TBC1D19 ASPN LRRC15 ABI3BP MFAP5 PRELP PLAC9 ACAN PCOLCE2 SLIT3 GAS6 LRP1 CNTNAP1 LEP PLPP3 RECK PEAR1 JCAD LMO7 ECM2 KRTAP2-2 KRT34
GREM2 TRH SCRG1 ENG BGN LOC1720 FLRT2 SIDT2 COL16A1 LOX PP2D1 COL12A1 SFRP4 HTR2A SCARF2 HSPB6 XG SEL1L2 FMOD GALNT1 TBX15 CLMP GLT8D1 WNT5B NFATC4
TK2 RCN3 CEMIP CNTN3 RIMS1 HSPG2 PLCD1 MMP19 RDH8 LAMA2 CRLF1 KRTAP1-5 RAB23 SGCD RABGEF1 CYB5R3 SERAC1 ANKRD18A C11orf87 CDH11 RNF11 PAPPA TEK ZNF25 LOC100505774
IGIP TMEM200A PPP1R3C FNDC1 LOC286359 CALHM5 MFGE8 ITGB5 MMP2 EFEMP2 SYNC RBP4 RNH1 COL6A1 SLC39A13 ADAMTS10 SYNE1 LOC100507165 ISLR TGOLN2 FN1 BBS7 CNST ARSA EXT2
PRG4 RAPH1 UBXN6 TMEM47 SORCS2 NFASC RFNG AZGP1P1 CERS5 CMKLR2 MOXD1 SVEP1 SLC31A1 LOXL3 SEC24D PTX3 ANO10 SLC30A4 HEATR5A PAPPA2 COL1A2 DOCK5 GINM1 TOM1 LRP10
TBC1D8B PSG5 CCIN LOC253044 DNAJB4 P4HA3 SMPD1 COL8A2 TIAM2 SIL1 THY1 NTF3 C16orf82 SIPA1L1 PTGIR KRT33B KCNK2 CKAP4 DOK1 WDR88 MXRA7 NDEL1 PI16 MEGF6 ELN
GLS ADAMTS1 SGCB TMEM204 FHL1 EPG5 EPHA5 BST1 VGLL3 PCYOX1 KIRREL3 ANXA2P1 BLTP1 TANGO6 VASN SERF2 RPS6KA2 HMOX1 FGF2 PPP2R5B FGFRL1 STX12 NXPH3 SCFD2 CARMN
TSGA10 ADAM12 ATP6V1G3 P4HA1 FKBP10 SCUBE3 MRGPRF KY LRRN4CL SNORD114-3 PGM3 PLA2G4C PEAK1 GPR176 PLXNA3 COX7A1 PCDH15 PEA15 KDELR3 FICD TSC22D1-AS1 TMEM50A TEX12 COL15A1 SLC35B3
COPZ2 SPATA22 INSL5 HAS2 CHPF CTSB CPXM2 COL1A1 LARP6 HYAL6P ANKRD37 ACTC1 DDAH1 LGMN CFHR2 ALDH1L2 CRYAB OR1F2P TOR1B PLPP7 SPATA18 PCDH18 DOK5 NTM DGKI
TXNDC15 DAB2 MEG3 SH3RF1 ANXA2 DCSTAMP VEGFC SULF1 PRRX2 TM4SF20 CD151 CMKLR1 NKAPL HAPLN1 TEX35 ADAM33 COL10A1 ATP8B2 ANXA5 CCPG1 LOC100505942 PENK ANPEP COL6A2 PLA2R1
SH3BGRL3 C8orf34 BDNF-AS CCN4 EBF2 GSTM5 LOXL4 ARL6IP5 LOC100506929 EHD2 BMPER LACC1 NPHS2 NPR2 CHODL PARVA PDLIM5 VMO1 C11orf24 RMDN2 CDH13 LRRC32 ANGPTL4 ADGRD1 PDE1C
MAN2B2 PRAF2 CH25H COG6 CAMTA2 LPAR1 MACIR IGFBP4 CLEC3B MEDAG HAPLN3 IDUA FAM169BP PKD2 SPRYD3 GRAMD2B GALNT10 VSTM4 FAM114A1 CSF1 EOGT ADRA1D EFEMP1 HS3ST3B1 GPX8
VN1R5 SLC1A1 ESM1 POFUT2 SFRP2 FRMD6 CITED2 SMIM43 SLC5A2 ARHGAP21 PXDC1 SLC12A4 CYP4A11 YIPF3 HTRA4 CACNA1C IL17D LOXL1 CFAP299 TIMP3 P4HA2 FAM149B1 YIPF5 PLBD2 RIPK3
ART1 CALD1 TTLL1 LAMB2 PODN METRNL B4GALT1 ASB5 PTH BLID JAZF1 ZBTB47 NGF VCAN CPQ NAV1 MRC2 PHACTR2 FAM20A SLC31A2 KIF7 TAGLN PLPP1 LOC157273 GPAM

Low expression (683):
NUP155, FANCC, LIN9, RFWD3, LOC653739, H1-6, KLK7, MGME1, LINC00589, NASP, RPS20, TEDC2, RBM15, UBE2I, TRAF2, TAF8, PCDHB1, WEE1, WWTR1-AS1, RPS24, PIM3, SFPQ, MMP9, RCC2, RMI2,
ARHGAP19, LOC100507501, CDK2, CENPH, HASPIN, NONO, SRSF1, LSM2, CHD7, BORA, CEP72, CDC25C, SHMT1, HMGB3, RFC2, TIE1, NDUFB4, MCM7, TIPE1, MYBL2, NEMP1, WDR5, GTF2E1, RBM12, CRYBG2,
MCM2, TCF20, LMNB2, PARP1, BRIP1, CNOT6, BLM, SUV39H1, MCM3, TROAP, THAP9, ABT1, RAB26, NCAPD2, TMPO, BEND3, HJURP, PTGES3, DPH2, USP37, U2AF1, RPL11, TICRR, SLC25A5, ARF2P,
SVOPL, KIF14, RASGRP4, PPM1G, CHAF1B, RFC5, CCNF, SLC34A2, TIMELESS, QTRT2, CCDC138, BUB1, RPH3A, RBM14, RPL30, CDT1, COA1, KIF20B, C2CD3, CDCA4, RPS21, C19orf48P, CDCA5, SSRP1, BIRC5,
EXOSC5, RNPS1, H2AZ1, RNASEH2A, EWSR1, SLIRP, CABLES2, MCM4, CDK1, NOS1AP, NEK2, RBBP4, MED6, PSMB3, FANCD2, GINS1, LOC285000, BUB1B, PKMYT1, TPX2, KIF4A, KRTAP3-2, PMFBP1, GPR3, SYNE2,
H3C3, NCAPH, TNFSF18, FBL, HNRNPR, NDC1, LRIG2, FAU, DSN1, MSL2, U2SURP, LOC100131496, ASF1B, CDC7, CCDC77, KIF2C, MKI67, DDX39A, CBLIF, AUNIP, PPTC7, LMNB1, E2F8, NUSAP1, FEN1,
CDC6, GINS3, EXOC6, RPL38, MCM10, ILF3, RPS16, RFPL3, GRK6, NCAPG2, LOC221122, MRPS18C, LAS1L, AURKA, POLR2D, MIS18A, RENBP, TSEN54, PYGO2, MTFR2, FANCI, CEP85, HCG26, SNRPB, PPIH,
FBXO5, FLVCR2, PAQR4, TUBD1, OARD1, CENPU, CENPA, RBMX, PPAT, CHAF1A, POLE3, SNRPF, COL22A1, DEPDC1B, SRSF2, FANCA, KIF15, COIL, TTC32, PTTG3P, GNMT, HNRNPA1, DTL, TFAM, DDX18,
NOPCHAP1, UBE2T, SAFB, RFC3, GGCT, PPP2CA, TAF4, DNA2, TMEM97, FASN, AURKB, ACRV1, CEP152, ALYREF, C11orf71, ATAD2, ZCCHC12, NDUFS3, SP4, CBX3, EIF4A3, GMNN, CNTN4, EXOSC2, UMPS,
KPNA2, POLD1, HIRIP3, HNRNPA3, PDE6A, MAD2L1, KIF22, PTBP1, EZH2, CDCA8, TOP2A, RPL23, TACC3, BCL2L11, ZNF335, DDX55, NUP205, FIGNL1, MRPS12, LOC100506557, DDX51, CENPF, STRBP, LIG1, SKA1,
NDUFB11, CIMAP2, GABPA, CPAP, CCNB2, OIP5, PRIM1, YBX2, OTUD3, PRR11, SET, TEDC1, EXO1, STIL, ZWINT, CIAO2A, SMC4, HNRNPK, NR1H4, LRRC45, SKA3, TIMCC, NUDT21, SGO1, MRPL21,
KNTC1, CDC45, LORICRIN, MND1, NACA, PTTG1, HMMR, CDC20, ZCCHC3, JPT2, NUP107, ZPBP2, FIRRM, PARPBP, POLA1, CHRNA1, COX6C, FLVCR1, BRCA1, MRPS7, POLE, WDR74, TPRN, TTK, PCLAF,
GCA, DCAF7, ORC6, GDAP1L1, NUF2, RFC4, TRIM28, OTX1, MKS1, CSTF1, ESPL1, TRIT1, NUP35, HNRNPM, SLC25A19, MTF2, TCERG1, MMAB, CYRIB, PQBP1, SLC29A1, MTFP1, LOC286083, POC5, TSN,
NUP62, CDC25A, CKS2, PALB2, PPP1CA, MCM8, ACAT2, ATP13A5, DBF4B, RPL35A, SPC25, C10orf95, NOSIP, SAAL1, PATZ1, POLG2, SP3, DNM1P46, TMEM164, SAG, GTSE1, ESCO2, NELFCD, GSTCD, PLK4,
RAD51AP1, LAMTOR4, C2CD4A, SRSF3, PPP1CC, HNRNPAB, SMC2, CDK5RAP3, FCAR, PADI3, C1orf105, UCHL5, ABCB7, KIF18A, KIF11, HELLS, CCDC137, CCNB1, PMF1, ZNF107, TGIF2, SCARB1, LBR, ARHGEF39, MCM5,
FAM117B, PA2G4, MSI2, DBF4, ASCL3, PAFAH1B3, TET3, YJU2, SLC25A5-AS1, ZNHIT3, ZBED4, NOP56, EBP, NOP58, SPAG5, RACGAP1, MOCS3, CEP128, LRATD2, CBLN2, NCAPG, CENPI, PRKDC, HMGB2, MRPS30,
SNRPD2, FANCM, SASS6, ILF2, RRM2, RPS11, HCFC1, PRUNE1, SLC5A6, CCNB3, PPP6R3, BCL9, RMI1, FAM217B, PIK3C2B, METTL17, ACIN1, PSMA4, CSTF2, VRK1, SEMA4G, GET4, ERH, DNMT3B, SNHG1,
DDX56, CTDSPL2, LOC100506071, MRPL44, WHRN, LOC100288637, SMO, S1PR3, ETNK2, ARL6IP1, SMR3A, PRPS2, C14orf93, KIFC1, RPA3, CASP2, CHTF18, OTUD7A, CIT, ZGRF1, UBE2O, POLR2I, DKFZP434A062, UPF3B, SAPCD2,
F12, GKAP1, TMEM221, TLNRD1, GTF3C5, DAZAP1, LOC100506679, CCNE2, GINS2, PDCD2L, PFDN2, ORC1, DSCC1, HDGF, CENPM, PAX4, WDHD1, TPRKB, MRPL12, PCNA, DDX11, ATL2, SACK1D, CLN6, PIH1D1,
TBC1D22B, DCP2, TRRAP, MARCKSL1, XPNPEP2, MSH2, TMEM38B, SOHLH1, DANCR, SNRNP200, CD52, LSM5, SRSF9, PASK, ANP32A, PPP4R3A, LOC100506473, PNLIPRP1, SPMIP4, TRIM33, TTI1, CREB3L4, CETP, NUP160, WRAP53,
TTLL4, TRA2B, SNRPC, USP31, INCENP, BMP4, SCGB1A1, LSM4, ASB2, APOBEC2, CENPW, ZSCAN25, CTCFL, CPSF7, TRIP13, DHTKD1, ATXN7L3B, RPL13A, ZNF235, TWNK, DEPDC4, TOMM6, RPS6, CACNA2D2, HEATR9,
CWF19L1, COX8A, POLQ, PAPOLG, FKBP4, DHX9, DKC1, ZBTB9, TAF1C, CCNA2, COX6B2, CDK4, FOXK2, ODF2, ACTR5, AKAP1, CDKN3, MRPS5, NDUFV1, CKAP5, TBCC, TAF4B, DDIAS, FIGN, CDCA7,
DLGAP5, LOC441204, H3-4, RNF183, SIN3A, FAM161A, TOPBP1, CDKAL1, RAD9A, KHDRBS1, MRPL58, PNPT1, SFXN4, TNK1, BARD1, CTRL, PSPC1, CEP55, POT1, WBP11, MRPL11, SRPK1, UBE2C, USP1, SPAG5-AS1,
SLC7A4, SMPD2, INTS14, KHK, LOC100507389, NOP16, RNFT2, DDX28, GINS4, CPSF6, TCOF1, CCT2, MRPS26, STRA13, HCRTR2, XRCC5, SYNGR2, CTCF, POLR3K, PHF6, CDH24, MRFAP1L1, HNRNPH1, PANK3, POLA2,
GPR52, SMG7, NEURL4, CER1, YEATS4, PLK1, PAXIP1, SUMO4, NR2C2AP, SLC26A6, RANBP1, RAB3IP, HAUS8, CDC25B, ASPM, LRRC4C, LCORL, SH3GL3, MIS12, LOC388942, GLOD4, ARHGAP11A, DRICH1, MRGBP, ZNF710,
GPR27, TCIM, NPAP1, GPATCH3, COX7C, PRC1, MIS18BP1, DHX35, HNRNPF, PDE7A, FAM222A, NSMCE2, LIN28A, NUP214, POLE2, NDC80, FAM99B, CIPC, H3C2, ZIC3, TTF1, TBC1D30, CHRNA5, RRP1B, ATP5PO,
NOLC1, PGAM5, L3MBTL4, SCD, TIMM50, CEP95, MRPS9, HROB, RPS6KA1, PIGA, HAUS4, GID8, GPSM2, RAD54L, SNRPA, NUP85, NOL11, MCM3AP-AS1, ZBTB39, FANCG, CHCHD2, RAB11FIP1, LOC100505932, TH, DOLPP1,
SYN3, RPS3, ADNP, CENPE, PIGC, HNRNPA2B1, DNAJC14, CCDC17
